Mo-molybdopterin cofactor biosynthetic process
Xenopus laevis, Gene Ontology annotations

The chemical reactions and pathways resulting in the formation of the Mo-molybdopterin cofactor, essential for the catalytic activity of some enzymes. The cofactor consists of a mononuclear molybdenum (Mo) ion coordinated by one or two molybdopterin ligands.

Identifier: GO:0006777
Synonyms: Mo-molybdopterin cofactor anabolism; Mo-molybdopterin cofactor biosynthesis; Mo-molybdopterin cofactor formation; Mo-molybdopterin cofactor synthesis; Moco biosynthesis; Moco biosynthetic process
Parent terms: is a Mo-molybdopterin cofactor metabolic process; is a molybdopterin cofactor biosynthetic process
Aspect: biological process
Evidence codes: IEA electronic annotation; ISS sequence or structural similarity

Genes annotated directly (4):
- gphn.L (gephyrin L homeolog): acts upstream of or within, IEA
- gphn.S (gephyrin S homeolog): acts upstream of or within, IEA
- mocs1.L (molybdenum cofactor synthesis 1 L homeolog): acts upstream of or within, IEA
- mocs3.L (molybdenum cofactor synthesis 3 L homeolog): acts upstream of or within, ISS; IEA
